negative regulation of bone development
Mus musculus, Gene Ontology annotations

Any process that stops, prevents or reduces the frequency, rate or extent of bone development.

Identifier: GO:1903011
Synonyms: down regulation of bone development; down-regulation of bone development; downregulation of bone development
Parent terms: is a negative regulation of developmental process; is a negative regulation of multicellular organismal process; is a regulation of bone development
Regulates: negatively regulates bone development
Aspect: biological process
Evidence codes: IMP mutant phenotype; ISO sequence orthology

Genes annotated directly (5):
- Dspp (dentin sialophosphoprotein): acts upstream of or within, IMP PMID:26972716
- Ggcx (gamma-glutamyl carboxylase): involved in, IMP PMID:25264202
- Bglap (bone gamma carboxyglutamate protein): involved in, IMP PMID:8684484
- Bglap2 (bone gamma-carboxyglutamate protein 2): involved in, IMP PMID:8684484
- Rgn (regucalcin): involved in, ISO
